# MCM7

Organism: Homo sapiens
Source: Enrichr library BioPlex 2017
Set type: proteins that physically interact with the named protein or belong to its complex
Resource: http://bioplex.hms.harvard.edu/

Genes (19):
MCM10, H4C1, ASF1B, SSRP1, TIMELESS, H3C1, CCDC88C, H2BC1, VPS35, GINS2, VPS29, HDAC6, MCM3, ASF1A, CEP290, GINS3, GINS1, VPS26A, GINS4
